Organism: Homo sapiens
Source: Enrichr library BioPlex 2017
Set type: proteins that physically interact with the named protein or belong to its complex
Resource: http://bioplex.hms.harvard.edu/

Genes (35):
IL4R BMPR1A KCNT2 TMEM94 UBB RNF149 CDC6 CASP8 PI4K2A LSS ATG9A FBXO11 ALDH3B1 TNFRSF10B CARNMT1 MAP1LC3B2 PPP1R15B SDCBP LAPTM4B CD320 ACVR2A SLC12A4 UGCG DDRGK1 ST7L
S100A10 ABCD4 LRP10 MFAP3 BTN2A2 ERMP1 IFNAR1 ACVR1 FGFR4 FADD

Set: TNFRSF10A
